Organism: Homo sapiens
Source: Enrichr library Rummagene signatures
Set type: gene sets mined from supplementary tables of open-access papers
Resource: https://rummagene.com/

Labelled up (196):
IFIT1, OR10H3, TNNT2, ATP8A2, LRRC36, CD207, PRSS8, PLA1A, MTHFS, FN3K, EVPL, BBC3, QPRT, HCN4, CAND1, HHIPL2, KIR3DL3, CYP27A1, CYP3A43, KIR2DL5B, AANAT, CLIC3, DCC, FBXL8, CABP2,
ATP2A3, CHRNA3, KIR2DL5A, ONECUT2, OXNAD1, SPTBN2, HAPLN2, COQ8B, OPCML, OR10H4, SNTG1, CRISP1, RND2, MPPED1, LY6G6C, HOXD11, FOXJ1, CNGB3, CXCR6, CYP2C9, FZD10, KIR2DS5, LRP12, KIR2DP1, PROP1,
KIR2DS4, RDH5, CYP2C19, ZNRF4, KIR2DS1, RNF2, FES, EPHX2, AP1G2, MYH13, FGFR3, APOBEC3B, GFAP, FKBP6, RNF19A, RAD54L2, PCDHA10, PCK1, HOXA10, KIR3DS1, GPR183, PTPRO, ANKS1B, SLC27A3, SOAT2,
PRRG2, PIK3C2G, KCNC1, APOBEC3G, INKA2, MFSD6, GNA15, BARX1, FGA, ADAMTS7, SLC22A6, CACNA2D2, SERPINB3, KIR2DS3, NHERF2, NAA80, SHANK1, PDGFB, CYP3A5, KIR2DL1, KIR2DS2, CIITA, APOBEC1, GALK1, LAMC3,
SPINT1, PLIN1, TM4SF20, PNPLA3, SLC66A3, HYAL1, ZXDC, SERPINB10, GJC2, CARD14, KIR2DL3, CLSPN, SV2B, DNAI1, TSPAN12, KMT2D, CRYBG2, LIPE, SERPINB4, EFNA5, HCRTR2, FNDC4, STMN3, IFIT1B, E2F5,
NCR1, PEAK1, TBXAS1, PSD4, GAS1, SYN1, SYN3, FKBP5, MTERF1, RAPGEF5, NACAD, MIA, BMI1, CYP2C18, CALCA, SLC16A10, LHX6, CHM, PYCARD, PILRB, CALML5, RBPJL, L2HGDH, KBTBD11, OVOL2,
DNMT3L, FBXO17, MLLT1, KIR3DL2, ITGA7, TRPM4, COMMD3-BMI1, APOBEC3D, NXT2, KCNJ4, KIR3DL1, ECPAS, TBXT, MON1B, PADI1, BPNT1, CORO1A, SERPINA7, P2RX3, SLC25A23, GLRA2, MAPK3, KIR2DL2, IMPG2, PACSIN3,
LIM2, APOA1, PLXNB3, NPFFR1, DDX25, FABP2, KIR2DL4, USP46, EDN2, UPK1A, GNB1L, LMOD1, KCNF1, DPY19L4, APOBEC3H, SDK2, KIR3DP1, CA5A, APOBEC3F, CLDN14, ZNF771

Gene list: PMC8519939-41525 2021 248 MOESM5 ESM.xlsx-PRC1 BMI UP V1 DN-Ensemble Gene ID
Study: PMC8519939
